Organism: Homo sapiens
Source: Harmonizome dataset GeneRIF Biological Term Annotations
Set type: biological term
Association: gene-biological term associations from literature-supported statements describing functions of genes
Measurement: association by literature curation

Genes (8):
- AR (androgen receptor)
- DOHH (deoxyhypusine hydroxylase)
- E2F1 (E2F transcription factor 1)
- EIF5A (eukaryotic translation initiation factor 5A)
- ELAVL1 (ELAV like RNA binding protein 1)
- ERBB2 (erb-b2 receptor tyrosine kinase 2)
- HOTAIR (HOX transcript antisense RNA)
- MIR331 (microRNA 331)

Gene list: mir3313p
